Organism: Rattus norvegicus
Source: Rat Genome Database disease ontology annotations
Evidence codes: ISO sequence orthology

Genes annotated directly (2):
- H19 (H19 imprinted maternally expressed transcript): ISO PMID:31173326
- Thpol1 (thrombopoietin like 1): ISO PMID:10822072

Disease: arteriosclerosis obliterans
Common occlusive arterial disease which is caused by ATHEROSCLEROSIS. It is characterized by lesions in the innermost layer (ARTERIAL INTIMA) of arteries including the AORTA and its branches to the extremities. Risk factors include smoking, HYPERLIPIDEMIA, and HYPERTENSION.
Identifier: DOID:5160
Parent terms: is a arteriosclerosis
